557gene litte list, dataset: 4be28fe7f13d0701f879d5ede900e06b
Homo sapiens, Enrichr library Enrichr Users Contributed Lists 2020

Set type: gene lists contributed by users
Resource: https://maayanlab.cloud/Enrichr

Genes (22):
- AFAP1 (actin filament associated protein 1)
- ARHGAP15 (Rho GTPase activating protein 15)
- ARID1A (AT-rich interaction domain 1A)
- BAG3 (BAG cochaperone 3)
- CFAP61 (cilia and flagella associated protein 61)
- CRYAA (crystallin alpha A)
- HECW1 (HECT, C2 and WW domain containing E3 ubiquitin protein ligase 1)
- IRF8 (interferon regulatory factor 8)
- LPP (LIM domain containing preferred translocation partner in lipoma)
- MACROD2 (mono-ADP ribosylhydrolase 2)
- MGMT (O-6-methylguanine-DNA methyltransferase)
- MUC4 (mucin 4, cell surface associated)
- N4BP2 (NEDD4 binding protein 2)
- PDZRN3 (PDZ domain containing ring finger 3)
- ROBO2 (roundabout guidance receptor 2)
- SEPHS1 (selenophosphate synthetase 1)
- SLC4A11 (solute carrier family 4 member 11)
- SLIT3 (slit guidance ligand 3)
- U2AF1 (U2 small nuclear RNA auxiliary factor 1)
- WASL (WASP like actin nucleation promoting factor)
- ZMAT5 (zinc finger matrin-type 5)
- ZNF644 (zinc finger protein 644)
